PD232680
Homo sapiens, Probes & Drugs

Targets (6):
- ALDH1A1 (aldehyde dehydrogenase 1 family member A1): biochemical pActivity 4.7
- GAA (alpha glucosidase): biochemical pActivity 4.55
- KDM4E (lysine demethylase 4E): biochemical pActivity 4.55
- KMT2A (lysine methyltransferase 2A): biochemical pActivity 4.6
- RORC (RAR related orphan receptor C): biochemical pActivity 4.8
- TGR: biochemical pActivity 4.35
